Organism: Homo sapiens
Source: miEAA, Cellular miRNAome Highly expressed mature

microRNAs (14):
hsa-miR-21-5p hsa-miR-181a-5p hsa-let-7f-5p hsa-miR-26a-5p hsa-miR-148a-3p hsa-miR-142-5p hsa-miR-22-3p hsa-miR-27a-3p hsa-miR-92a-3p hsa-miR-191-5p hsa-miR-141-3p hsa-let-7a-5p hsa-miR-16-5p hsa-miR-184

microRNA set: Highly expressed in Conjunctival epithelial cell
